Disease: autosomal recessive congenital ichthyosis 2
Species: Mus musculus
Database: Alliance of Genome Resources disease annotations
Description: An autosomal recessive congenital ichthyosis characterized by fine scales on the scalp, face, trunk and limbs, marked palmoplantar hyperlinearity, hyperkeratosis, acanthosis, mild hypergranulosis and thickened stratum corneum that has material basis in homozygous or compound heterozygous mutation in the ALOX12B gene on chromosome 17p13.
Identifier: DOID:0060710
Synonyms: ALOX12B-RELATED CONDITION; ARCI2; COLLODION BABY, SELF-HEALING; ichthyosiform erythroderma, BROCQ congenital, nonbullous form; NCIE1; Nonbullous congenital ichthyosiform erythroderma 1
Parent terms: is a autosomal recessive congenital ichthyosis
Evidence codes: IEA electronic annotation

Associated genes (1):
- Alox12b (arachidonate 12-lipoxygenase, 12R type): implicated via orthology, IEA based on ALOX12B (Hsa)
